# fructoselysine metabolic process (GO:0030393)

Organism: Homo sapiens
Source: miEAA, GO Annotations indirect mature

microRNAs (66):
hsa-miR-1207-5p, hsa-miR-1249-5p, hsa-miR-1275, hsa-miR-139-3p, hsa-miR-149-3p, hsa-miR-184, hsa-miR-1908-5p, hsa-miR-1909-3p, hsa-miR-211-3p, hsa-miR-30c-1-3p, hsa-miR-30c-2-3p, hsa-miR-3126-5p, hsa-miR-3179, hsa-miR-3191-3p, hsa-miR-3202, hsa-miR-328-5p, hsa-miR-335-5p, hsa-miR-4271, hsa-miR-4450, hsa-miR-4525, hsa-miR-4534, hsa-miR-4665-5p, hsa-miR-4716-3p, hsa-miR-4723-5p, hsa-miR-4725-3p,
hsa-miR-4747-5p, hsa-miR-4763-3p, hsa-miR-4787-5p, hsa-miR-4802-5p, hsa-miR-483-5p, hsa-miR-5010-5p, hsa-miR-509-3p, hsa-miR-5091, hsa-miR-5196-5p, hsa-miR-542-5p, hsa-miR-5698, hsa-miR-625-5p, hsa-miR-6515-5p, hsa-miR-6717-5p, hsa-miR-6722-3p, hsa-miR-6731-5p, hsa-miR-6780b-5p, hsa-miR-6783-5p, hsa-miR-6788-5p, hsa-miR-6794-5p, hsa-miR-6795-5p, hsa-miR-6797-5p, hsa-miR-6798-5p, hsa-miR-6870-5p, hsa-miR-6871-5p,
hsa-miR-6875-5p, hsa-miR-6878-5p, hsa-miR-6885-5p, hsa-miR-6887-5p, hsa-miR-6894-5p, hsa-miR-7109-5p, hsa-miR-7111-5p, hsa-miR-7154-3p, hsa-miR-765, hsa-miR-766-5p, hsa-miR-7704, hsa-miR-7845-5p, hsa-miR-8082, hsa-miR-8085, hsa-miR-8089, hsa-miR-92b-5p
